GO term: cellular response to cold
Species: Candida albicans SC5314
Database: Gene Ontology annotations
Description: Any process that results in a change in state or activity of a cell (in terms of movement, secretion, enzyme production, gene expression, etc.) as a result of a cold stimulus, a temperature stimulus below the optimal temperature for that organism.
Identifier: GO:0070417
Synonyms: cellular response to cold stress
Parent terms: is a response to cold; is a cellular response to stress
Child terms with annotated genes: cellular response to freezing (1)
Aspect: biological process
Evidence codes: IMP mutant phenotype

Genes annotated directly (4):
- PKC1 (protein kinase C): acts upstream of or within, IMP PMID:16079350
- CAS5 (Cas5p): acts upstream of or within, IMP PMID:20041210
- CRZ2 (Crz2p): acts upstream of or within, IMP PMID:20041210
- GIS2 (mRNA-binding translational activator): acts upstream of or within, IMP PMID:20041210

Further genes annotated to more specific terms (1):
- AQY1 (Aqy1p)
